# frequency body bend reduced WBPhenotype:0001482

Organism: Caenorhabditis elegans
Source: WormEnrichr library RNAi Phenotypes WormBase 2018
Set type: genes associated with a phenotype

Genes (11):
dop-1, cst-2, cst-1, hsp-6, calu-1, npr-3, gar-1, npr-25, ubql-1, elp-1, pcdr-1
